Organism: Homo sapiens
Source: DSigDB
Evidence: Therapeutic Target Database

Inhibitor (5):
MAPK1, CHEK2, RAF1, MAP2K1, CHEK1

Compound: Debromohymenialdisine
